# ZNF214 (zinc finger protein 214)

Organism: Homo sapiens
Source: TFLink, small- and large-scale evidence

Targets (13):
BTN3A1, ELOVL3, EPB41L5, ESRRA, GALM, HNRNPU, LIF, MT-ND6, MYO1B, PDCD6IP, RASL11A, TTC39C, YES1
